# motor nucleus of trigeminal nerve

Organism: Homo sapiens
Source: Harmonizome dataset Allen Brain Atlas Prenatal Human Brain Tissue Gene Expression Profiles
Set type: tissue
Association: gene-tissue associations by differential expression of gene across tissues
Measurement: gene expression by microarray

Nucleus located in the pontine tegmentum containing cells that give rise to motor innervation of the jaw through the trigeminal nerve. It receives both crossed and uncrossed fibers from the cerebral cortex (Heimer, L. The Human Brain and Spinal Cord, 2nd ed., 1996, pg 248). (Uber Anatomy Ontology, UBERON_0002633)

High expression (1637):
PNLIP, UTS2B, TRIM54, PIN1, POU5F1, MMP12, PRSS16, TMX4, PHLDA2, DPH3, ZFAND2A, APEH, CFL2, GLRX3, SRD5A1, CRELD1, LSS, UQCC1, LCP1, CARD19, CORO6, PIN1P1, FLOT1, BAIAP2L2, AVEN,
TRADD, EBPL, SEMA4F, TWIST2, SNRNP25, ENTREP3, MRPL21, PSMF1, RAB37, TMEM255A, SH3BGRL2, GCAT, FNDC4, GDF6, RANBP17, AVIL, USP45, SPIDR, NAPG, INPP5F, FXYD7, OLFM2, TM7SF2, ASPG, FBXO9,
ATP5IF1, RETREG2, KIAA1191, ACAA1, DDHD2, HYAL3, VWC2L, SLC25A12, VAMP1, GUK1, CHODL, MED8, NKX3-1, AQP11, SLC16A3, NDUFB6, SLC30A5, ADAM19, SLC9D1, PPP2R5B, SCPEP1, ZSWIM7, MCRIP2, NBL1, AHNAK2,
TRMU, LSM10, CADPS, IFNGR2, ACLY, DCUN1D2, PPFIA4, NRIP1, PGK1, GRIN2A, MATN2, REEP5, RNF7, UTS2, IZUMO2, MSR1, PLD6, MSRB1, SLC50A1, CPA4, TBX2, TMEM191C, STAG3L4, CCNDBP1, CA13,
ABCB9, FKBP9P1, PRR4, CISD3, ANXA6, TMEM191A, NKX6-2, PTGES, CPEB1, PAPPA, P2RX6P, TMEM242, ANXA2P3, ATP2B1, PSMD12, PRH1, HSPA12A, DLAT, TUBA4B, TRPV2, NDUFC2, SLC39A13, KLKB1, POPDC3, IL19,
SNX10, MAGED2, CAMK2G, TRPM2, YIPF1, DPH3P1, TRIM16, ENDOD1, SLC2A3, FOXA2, PPP1R1C, PYGB, DNM1L, THEM6, FLJ45248, DNAJC5, TMEM205, THY1, CAPRIN2, P2RX6, PLCD4, SCN2B, SELENOM, ANXA2, LRP5L,
DNAJC19, ABHD17AP3, ABHD12, RTL1, MARCHF2, GLRX2, SNHG20, ADAP1, RAB6B, NKX6-1, CD99L2, TIMCC, USP35, TBCA, DNAJC21, MICU3, ANKRD18A, ATP5PD, SUSD2, MAP2K4, CRYBA4, LAYN, ATP5MK, ECEL1, CHRM2,
RNF128, ALDOC, PFKP, TVP23A, DYSF, STEAP3, LRRC49, TUBA4A, ABCG5, CDRT15P3, DEF8, NQO2, SYT15, CNTNAP1, ABHD17A, IMPDH1, MRPS15, RAB11FIP5, FKBP9, CKMT1B, NYAP2, PRPH, VPS41, ICMT, NAP1L5,
GATD3, SPIN3, TUBA3C, FLOT2, TAPT1, SCN11A, FER1L6-AS2, SHROOM1, VDAC2, ANXA2P1, SERPINB9, OSTM1, NDUFS3, SLC5A7, FAM209A, PCBP3, LANCL1, MRPL55, MOAP1, PPIAP31, S100A10, GGPS1, SHC2, UPP1, IL15RA,
CPLX1, TRIM58, MATK, ABHD17AP4, PICSAR, COX5B, RESP18, TBX3, LGI3, NLRP5, OAZ1, GABARAPL3, FBXO2, TTC39A, FBXO7, XTBD1, KCNN4, TECTA, ANKRD6, GSTO1, CKMT1A, SLC19A3, LGALS1, SYT12, MCAM,
SPTSSB, MXRA7, MAP1LC3B, TMEM191B, ZFYVE28, PLCB1, SIAE, ETNK2, TMEM229B, TMEM54, SFTPC, NEFH, CPNE6, IMP4, SLC25A25, FGF12, DNAJC22, TRARG1, CYS1, COXFA4, CREBL2, TNFSF9, MIGA1, SLC25A33, ASPHD1,
CLDND2, ITGA2B, ME1, CDR2L, GYG1, ARL8B, NDUFA8, NPHS1, MYG1, LIMK1, NDUFV2, EML2, ATAD1, PCYOX1, EMB, AIFM3, PRAP1, PTGER1, FGF10, SYAP1, SVOP, PPM1H, MAP1LC3BP1, SLITRK1, CALCB,
BATF3, RET, MDH1, FSTL3, ASB6, NDUFB3, COX7B, GPAT3, RBP5, NTAN1, RSPH14, SEMA3A, PRKAR2A, SLC44A3, CORO2A, FBXL4, LOC729739, DHCR24, ASB13, TMEFF2, SOD1, CCDC183, CDKL4, LINC00467, GYG2,
HSBP1L1, SLC25A23, BOLA3, DUSP15, PLSCR5, ARL6IP5, ATG4D, AURKAIP1, ALG14, PHOSPHO1, NDUFAF1, PRSS1, AMER1, SLC9A5, ATP11C, NANS, UBE2A, ANKRD19P, NEFL, TOM1L2, APMAP, RUNX1, LARP6, UBFD1, UAP1L1,
PGP, ANKRD23, RELL2, CPPED1, CRMA, MRPL34, NPY2R, RBMS3, ISL1, FNDC10, ELOVL4, CACYBP, UQCR10, TBC1D9, CYP51A1, KCMF1, ADCK5, UCHL5, MAPKAPK5-AS1, SNPH, ALDH4A1, LOC729164, BHMT2, SRRD, STMN3,
CDKN2B, GLIS1, FAM3A, GABARAPL1, MRPS12, PGAM1, OGDHL, EPDR1, SLC25A13, CXCL3, ULBP2, PPM1N, PCDH7, IL10, BCAT2, PPIA, CKMT2, PAQR9, EIF3J, TIMCCP1, LOC253842, PRSS3, RAB15, POGLUT1, PINK1,
HCFC1R1, ARHGEF17, PROC, SELP, IFITM10, MRO, PSMC1, SLC60A1, GLRA3, CLUH, ZFYVE9, PLAAT2, NAA20, ARLN, MRPL45P2, SBSN, DPP8, BEX5, GLT1D1, KYNU, PPIAL4G, CPT1A, NDUFS1, B3GNT9, FBXO48,
CYP2J2, ALKBH6, BICDL2, NEIL2, CEND1, NUDT16L2P, COX6C, FGF20, KIF25, SLC10A4, UBE3D, RNF157, RAB39A, SNCG, PKP3, IDS, RABAC1, CABP7, DPY19L2P4, PNO1, TRNP1, NCOA7, KRT72, ACSL6, INSC,
HTATIP2, SLC35F4, TCEAL7, PRSS3P2, CALCA, TYRO3, PLPP1, CEP104, LIN7B, MAFB, FGF13, RHOC, FKBP3, OXCT2, HTR1F, CACNG8, TMEM120A, KNDC1, MOSMO, SSC4D, NDUFS6, UQCR11, SNX16, BEND6, GTF3A,
RBAKDN, NOP10, SULT1A4, NDUFAB1, CPNE7, UBE2F, NEFM, ANKRD29, RWDD2B, ARHGAP36, CATSPERT, ARHGDIG, TM2D1, CLTB, ATP13A2, RINT1, F12, AP3S2, TPI1P2, ISOC2, HTR2A, RASGEF1A, ABCB10, LINC02875, BNIP1,
DIPK1B, ATP5PB, CAPN12, DYNLT3, ZBED2, TRPC2, PIP4K2A, SLC1A4, IL21R, PGAM4, CYSTM1, TBC1D9B, MYLK4, CYTOR, SDSL, TNFRSF12A, GOT2, GOLGA2, RALBP1, SERGEF, PGM3, UBE2W, PCYT2, FGF7, NMRK1,
ANKRD9, PRSS2, EVPLL, HHATL, PON3, SPOCK3, ZNF541, LOC100287852, HDDC2, HPRT1, DDX1, SPIRE2, GRHPR, CCDC3, DHRS7B, RGS7BP, ONECUT3, LOC729313, CDKL1, MX1, CYTH3, RABGGTB, MAP1A, PRRT3, ASL,
S100A6, FAM216A, ZBTB8OSP1, RAP1GDS1, TMEM230, SLIT3, RASSF7, PEBP4, GOLGA2P11, OLFM3, LYLDT1, LINC01233, LMO7DN, FRMPD3, SCN4B, KRT222, VPS4B, DESI1, NDUFB8, LINC00839, TMEM14A, LZTS3, PRDX5, UMOD, PPIP5K1,
MRPL12, CHP2, RGS9BP, TMOD2, LOC100129781, ZNG1A, GALNT9, CUL2, TSPAN4, GALNT11, C12orf76, KCTD20, UBE2H, DUSP22, FAM209B, ATP5MF, CBX6, UQCRFS1, UQCRHL, CGREF1, HMOX2, SMYD2, TEC, PDXK, SPTBN4,
STN1, VPS36, LOC613038, HAPLN1, MEIS3P1, BEAN1, SNRPN, SCN1A, GYPE, COX8A, ZFYVE21, RPH3A, TMEM114, RGPD4-DT, ACY1, CCDC178, TMEM208, BEX3, DPY30, TMEM132E, TIMM23, ONECUT2, CHCHD10, UQCRH, RUNX2,
MGST3, SGCZ, C1QTNF12, MRPS28, PAQR8, NDUFB7, TESMIN, TNFRSF6B, ECHS1, TUSC2, SIRT3, SLC6A2, SLC22A4, CDC50A, PHOX2B, STK39, LIX1, RILP, MICOS10, CACNG2, FAM95C, SLC4A10, SULT1A2, REG1A, PPP1R3D,
GLYAT, ELMOD1, NIPAL3, TMEM233, TUBB4B, TACC1, SLC7A4, RGS7, TRPV1, COPS5, PHLDA3, RITA1, PLAU, TLCD4, METTL5, ARPC5L, MRGPRX1, C9, SPAG1, C19orf12, GNB5, GFRA1, NDUFAF7, SPAG4, NT5E,
TSPAN2, DCTN1-AS1, MROH5, CLN6, SRA1, HLA-DRB5, HIF1AN, NDUFA9, SLC33A2, MRPS24, EMC7, HSPB8, SELENOF, SDHAF1, C16orf95, PARK7, EMC3, FAM174A, PPP3CB, MICOS13, ACRV1, CDK14, PVT1, COL23A1, AMFR,
INPP5J, SCML1, NXNL1, PHF24, GKAP1, ATP5F1D, MEI1, LINC00886, GOT1, RFK, HACD3, AASDHPPT, DHODH, DYNC1LI1, NAA25, TTC7B, FTH1P14, NAA38, TMCC2, DDAH1, SMIM10L2A, CCDC184, MVD, F7, P2RX5,
MPC1, MKKS, TRAM2-AS1, DMXL1, LOC728327, ATP5PO, KIF5A, JCHAIN, MAP6D1, SHC4, PNKD, TNFSF11, GABRD, GLO1, SUCLG1, MIR4435-2HG, RCAN2, BIRC3, CTH, PTGIR, NENF, RASSF5, LOC643997, DBH, MCU,
CYCS, CDH6, FCRLB, CEP43, SHFL, LINC01120, CYP24A1, BEX1, LGALS8, MMP16, DNAJC16, TMEM38A, NFE2L1, SLC25A39, CCDC92, ACBD5, RBFOX3, PDK1, TPR, LOC338620, COX6B1, SAMD11, HPS1, UBE3C, SPATA20,
GSTT1, TTL, UNC5B-AS1, IL5, CBY3, TIRAP, CYP11A1, ESYT1, SLC52A3, HRH1, SMCO4, CD6, TRIM25, HINT1, ENPP5, DBX2, CSMD1, SBSPON, SLC25A4, GCLM, RABIF, CYB5R1, HSPD1, PRXL2B, CNTNAP3,
TAC1, NT5DC1, ZNG1E, ANKS1A, RARS2, PRUNE2, ABCF3, ACOT9, THEM4, ORC3, SEPTIN8, TEKT5, TNFSF15, LBX1-AS1, AIDA, SCN9A, GUCA1B, ATL1, DPYS, IGFBP6, DMAC2L, HRH3, TMEM50B, STAR, IAPP,
ARMC9, TMEM250, KLK7, BEX2, PTPN20, TRUB1, UBE2N, MMP1, PLA2G3, LUZP1, NPPB, ACYP2, KLB, MGAT4D, MGMT, BCL2L11, ARHGAP6, R3HCC1, LOC646890, FADS6, TNFRSF9, LEP, CDK5, ASB1, RAB6D,
SLITRK4, LGR6, RRP36, GLB1L2, RTCA, MGAT3, GPRASP1, PERP, SNX22, UBQLN1, LOC100128922, NGFR, BNIP3, CCDC110, PIP4P2, PTGER4, EXOG, MYL6, OSTF1, SLC5A4, DDHD1, SYTL1, PGM1, TMEM141, CRHR1,
LINC01590, ZNHIT1, FGF18, AKAP11, FSD1, C3orf18, DGKK, FGF16, HSFY1, ANKMY1, VPS35, PSMG4, SLC26A6, NKIRAS1, MRPL54, NANOS2, MYADM, MLEC, KLK5, WTIP, CDH15, PPP3CA-DT, MAP9, HLA-DRB1, GOLGA2P5,
FDX2, TRO, FAM135B, ALDH2, HSPA9, RTN4, CDKN1A, SANBR, FKBP2, CCM2, NLK, SEC61A2, CAST, U2AF1L4, MRPL32, SH3D19, EML5, MAP2K1, UQCRC2, CHCHD4, SRPK2, OLIG1, PRH2, MKX, SLC35F3,
TPI1, SMOC2, KCNH6, TPTE2P3, RINL, AVPI1, MRPS25, OR8S1, DPCD, TRIM47, LRRC18, FRMD7, STX1B, PF4V1, ATP5MC3, HSPA4L, CREB3L3, RAMP3, TMEM70, PANK3, TSTD3P, LYRM9, CCDC160, TMEM102, TUSC1,
CAMTA1, NADSYN1, CCDC70, LDHA, ALK, GPHN, NSF, GPR155, TM7SF3, LOC440084, SLC66A2, GFM2, SPACA6, SLC35A4, OR52N2, GLRB, ITPR3, WDR86, LOC131055, SYN3, NME7, MAOB, CYC1, PARM1, TMEM61,
GLIS2, KLK8, EEF2K, IGLL3P, PPP3R1, FBXL5, PGAP4, PHB1, FHOD1, NDUFS8, OMG, SPHAR, ARRDC2, KCNS3, ASB12, HCCAT5, STARD3NL, PASD1, ONECUT1, IL17D, VSIG1, GASK1A, CIMIP2A, FTHL17, TRIM69,
NDUFB2, ACOT8, DNMT3L, MRPS7, RAB10, RRBP1, HAUS2, AUH, SMIM10L2B, IGIP, LOC729973, MECR, ATP5ME, APTX, DDIT3, MCF2, LYNX1, FABP6, NDUFA13, RUNDC3B, TMEM14C, PNMA3, TBC1D19, GIPC2, INPP4A,
PLEKHB2, DUOXA1, SDHA, HMGCS1, MMP10, FN3K, SLC25A51P1, MAPKAP1, KCNA1, SRD5A3, OAS2, LPCAT4, NOVA1, EIF2AK4, NDUFB10, KANK3, NOL3, GAL, CTXN2, DEXI, RIMKLA, DEGS1, ATP6V1H, RAB9B, KCTD17,
LKAAEAR1, SECTM1, TDO2, DUSP3, PTGDS, PKIB, POLR2K, PIK3IP1, ELAVL2, ATP5MG, EIF4E1B, IL10RA, RPS19BP1, CHIC1, LYSMD4, SPR, DES, SAMM50, COX11, WFDC3, EGFL7, NINJ2, ENTPD3, TXN, SLC7A10,
C1orf50, KRT28, CADPS2, LOC126170, FGF2, CHADL, ABHD12B, ERCC6, CASD1, DNAAF1, PTH1R, PPIP5K2, LGALS12, DKK1, RHBDL2, OAT, TMEM130, AQP1, PRCP, F11, FBXO17, CERT1, TSLIG1, SSNA1, GPRASP2,
POLR2J2, SLIRP, PLXDC1, PRR15, KCNJ5-AS1, TMEM184C, TBCB, SLC12A5, LOC732272, TRAPPC13, GABRQ, METTL26, ASAP3, B4GALT6, PLK5, UCN, MRPS31, ANKRD42, CRYGC, SERPINE2, NSUN4, SLC25A3, VPS8, PDZD11, AFAP1L2,
RHOF, SOD2, PLEKHF1, APLP2, ACOT13, HLA-DRB4, PCMT1, THUMPD3, RER1, MMP21, AMT, NGF, LGALS2, DDB2, CASTOR1, ZC3H12D, LOC338667, LONRF3, UNC80, CFAP144P1, MAPRE3, NIT2, FAAP20, ESPNL, PCP4,
P4HA2, ZNF556, PCDHA3, NUDT18, IRX2-DT, EPS8L2, MAP2K3, F2RL2, CREM, LRRC69, PMP22, ENTREP1, SPRING1, TMEM26, FXYD5, CAPN2, TPTE, ATP5MC1, CTSB, LMBR1, STC1, MRPL23, NBAS, ALDOB, CHN1,
CHKA, HRK, HSD17B4, ACP5, ALDH1B1, SEMA3D, CIDECP1, CES5A, MCF2L2, GHITM, IMPA1, ATP8B2, SULT1A1, ATP2B3, SLC46A2, OVGP1, CYB5D2, PWWP2B, MRPS35, FGFBP2, HSD17B2, P4HTM, MTHFS, ATP6V1E1, VSNL1,
CLRN3, PDIA3, DCXR, LRRIQ3, SYT2, DHRS7, PAPLN, PSTPIP2, HSD11B1, DZIP1, CCDC68, KRT74, ABCA7, TEKT4P2, DYNLL1, SUSD5, PF4, ABHD17B, TRIM2, FAF1, SLC6A11, ATP6V1C1, SNTG1, ZC3H14, PPM1E,
NDUFV3, ORC4, RAD51D, ENO2, MGAT4A, INSYN1, MEGF11, ITM2B, RTL9, ARMCX3, NEBL-AS1, IFFO2, LRCOL1, SNAP91, FABP3, RGS11, MAGEE1, LDHD, VWC2, GPX1P1, TPTE2P6, TSLIG3C, DKK3, FIBP, FAM13C,
PMPCB, GGT7, REEP2, GSAP, PDGFA, AKIRIN1, BCAS4, PTPRN2, KCNS2, CARMN, KPTN, RAB4A, CACNB1, TAMALIN, HEPACAM, ECPAS, MTMR2, TIMP4, CEACAM6, ATG5, H1-9P, GVINP1, PTGES2, SGTB, FASTK,
RWDD2A, C14orf119, TES, CATIP, GLYATL1P4, CTHRC1, LINC02693, KGD4, BCAP31, DGLUCY, SPRR4, PDE8A, PTCH2, CDKN2D, HTR7, MAP2K5, KCNB1, ADRA1B, RSPH3, RTN2, ERICH5, STARD10, KIF21A, ZNF793, ACAT2,
PDIA3P1, NPM2, PPP1R12B, ILK, KCNJ16, A1BG, DPY19L2P3, RASIP1, MAP3K6, SLC6A10P, CREG2, CHAT, GP1BA, PDE4A, DACT3, COPRS, PCCA, HIGD1A, AKAP12, CCN3, PDE3B, RBM11, MAGI1, DMBT1, ENHO,
CT62, RSPO2, TMEM65, RPS6KA1, PLAAT3, GCKR, DYNLT1, SLC31A2, ADPRHL1, IL1RAP, TRIM7, LOC100289143, TDH, ACSL3, MYOM1, PSEN2, ITGB1BP1, RAB11FIP3, PNLIPRP2, ATP8A1, RPGRIP1, NCEH1, NRP2, CYTH1, POFUT2,
KIRREL3, PLEKHA2, TIMM17A, LGI2, STRIP2, CA9, GBE1, RNF144B, SMYD3, MIA, YJEFN3, SLC20A2, CMC1, CALM2, CYLD, MOGAT1, RND2, GALR1, C2CD2, PGAM1P5, POMP, TOMM34, ADAM23, IGSF1, BDKRB1,
BDKRB2, SLC2A8, LINC03124, BMP8B, CPNE9, SPARCL1, BAG1, PDLIM4, XPO6, MAP4K2, PIAS3, LCP2, CYP4X1, ARL6IP1, MLNR, PNMT, CMTM1, GPR45, NME2P1, PTCHD4, LRRTM3, DCTD, TRPM4, SEPTIN4, ADAMTS5,
DLL4, TPPP3, PRPS2, TMEM160, PGF, SCMH1, TMPRSS9, KCNC1, PMCHL2, CLEC4M, RFPL1, FZR1, ARC, CLEC11A, COG8, RFPL3S, LRRC37A17P, CITED4, IRX4, CCL3L1, ABHD5, VWA5A, TSC22D3, NAALADL2, PMPCA,
CHRNA6, AP5S1, TMEM170B, NOMO1, LY6K, MZT1, CLTC, MMP15, LOC389834, CCDC85B, REXO1, TPST1, SLC27A4, DNAJC25, SLC9A8, SSX9P, BIK, AZIN2, SCARF2, SKAP2, NDUFB9, SLC6A17, UBL5, GJC2, NAA80,
LINC00471, FH, SLIT2, IFT20, TAFA5, PLEKHA4, NDUFA1, ORAI2, KCNE5, VCL, GALNT13, LOC100126784, IL1R2, GRM8, GNAL, KLK10, S100A12, SMIM14, HIGD1C, NIPSNAP3A, PGAM1P8, CCL2, ANXA5, MYO7B, TMED5,
NUDT19, FAM149A, OPRL1, LINC01106, CACNA2D2, GRPEL1, OR6B3, GHR, ZBTB7C, NSUN5P2, TMEM134, H4C3, P2RY2, TSPAN33, DPPA4, DSTN, CEP170B, PGAM5, RHEB, ZPLD1, POLR2I, TSPYL4, NTHL1, SLC16A6, OIP5-AS1,
AIG1, FLII, DNAJB8, TSPAN17, PMCH, PMS2P10, DNAJA2, DLGAP2, GRIK4, MMP7, EGF, CLTA, ZNF875, RASSF4, TMEM201, PTH2R, PAAF1, DNAAF9, GTPBP10, NSUN5P1, ALOX12, EEF1A1P24, LAMTOR4, VIPR2, TCAF2,
LYPD6, OAZ2, ACSL4, TNNC2, CHRDL2, LOC342541, GOLM1, HTRA1, BSCL2, PPBPP2, CIB2, SLC16A6P1, LOC653513, FAH, ARHGEF28, USB1, TRAF3IP2, MRPL46, CDH18, FTCDNL1, DCPH1, HEXIM1, PRDX6, ARHGEF4, FGF7P6,
KCTD18, HOATZ, USP14, WDR7, STAT3, TFAP2B, MYO7A, RAB18, CSNK1G3, COX5A, LTB, PEX16, CD302, TFR2, PPP2R2C, GABRA2, PCBD1, PLEKHJ1, CIDEC, NAPB, OTULINL, ERO1A, PPP2R2B, PPP1R2, KLHL12,
CTSG, PCDH12, OLIG2, LOXL1, TUBA8, DNAI7, PREPL, RAPSN, PSPH, EDNRB, GMPR, SQOR, MAP7D2, ZNF296, REEP6, LOC400684, KCNQ2, ATP12A, FLVCR1-DT, MAP1LC3A, CCDC88A, ARL2, APOC4, TP63, SRGAP2C,
POMC, PIK3CD, KCTD8, NT5M, S100A16, LCN15, INGX, PIGW, FECH, SLC35F2, NDFIP2, INSYN2A, SMTNL1, EEF1A1P9, KIAA1217, SNHG14, ZNF846, VDAC3, SLC27A6, PLPP7, HCCS, CPAMD8, SUSD4, BTBD16, ZMYND11,
MFSD11, RAMP1, PHKA1, UQCRQ, AGT, LYRM2, CEP126, CST5, ANKRD65, CALY, STX11, TMEM74B
